Organism: Gallus gallus
Source: Gene Ontology annotations
Aspect: molecular function
Evidence codes: IBA biological aspect of ancestor; IEA electronic annotation

Genes annotated directly (9):
- NDUFA9: enables, IEA
- NDUFV2: contributes to, IBA
- NDUFS2: contributes to, IEA
- ENOX1 (ecto-NOX disulfide-thiol exchanger 1): enables, IEA
- NDUFS7: contributes to, IEA
- NDUFS3: enables, IEA
- NDUFS8: contributes to, IBA; IEA
- MT-ND1: contributes to, IBA
- MT-ND4: contributes to, IBA

Further genes annotated to more specific terms (12):
- MT-ND2
- MT-ND3
- MT-ND4L
- MT-ND5
- MT-ND6
- ND2
- ND5
- NDUFA10
- NDUFS1
- NDUFV1
- NQO1
- RTN4IP1 (reticulon 4 interacting protein 1)

GO term: NADH dehydrogenase activity
Catalysis of the reaction: NADH + H+ + acceptor = NAD+ + reduced acceptor.
Identifier: GO:0003954
Parent terms: is a oxidoreductase activity, acting on NAD(P)H
Child terms with annotated genes: NADH dehydrogenase (ubiquinone) activity (17); NADH dehydrogenase (quinone) (non-electrogenic) activity (2)
